Set: teratoma
Species: Homo sapiens
Database: Harmonizome dataset GeneRIF Biological Term Annotations
Description: A germ cell and embryonal cancer that is an encapsulated tumor with tissue or organ components resembling normal derivatives of all three germ layers. (Human Disease Ontology, DOID_3307)
Set type: biological term
Association: gene-biological term associations from literature-supported statements describing functions of genes
Measurement: association by literature curation

Genes (10):
- BIRC5 (baculoviral IAP repeat containing 5)
- CDKN2A (cyclin dependent kinase inhibitor 2A)
- GFRA1 (GDNF family receptor alpha 1)
- GSTM2 (glutathione S-transferase mu 2)
- KRAS (KRas proto-oncogene, GTPase)
- KRT10 (keratin 10)
- KRT18 (keratin 18)
- POU5F1 (POU class 5 homeobox 1)
- TDRG1 (testis development regulator, piRNA precursor)
- TP53 (tumor protein p53)
